mosaic variegated aneuploidy syndrome
Mus musculus, Alliance of Genome Resources disease annotations

A syndrome that is characterized by cell mosaicism where at least one-quarter of cells have an abnormal number of chromosomes.

Identifier: DOID:0080688
Synonyms: mosaic variegated aneuplody microcephaly syndrome; mosaic variegated aneuploidy syndromes; Warburton-Anyane-Yeboa Syndrome
Parent terms: is a chromosomal disease; is a intellectual disability; is a microcephaly; is a syndrome
Child terms with annotated genes: mosaic variegated aneuploidy syndrome 4 (1); mosaic variegated aneuploidy syndrome 7 with inflammation and tumor predisposition (1); mosaic variegated aneuploidy syndrome 1 (1); mosaic variegated aneuploidy syndrome 2 (1); mosaic variegated aneuploidy syndrome 3 (1)
Evidence codes: IEA electronic annotation

Associated genes (2):
- Slf2 (SMC5-SMC6 complex localization factor 2): implicated via orthology, IEA based on SLF2 (Hsa)
- Smc5 (structural maintenance of chromosomes 5): implicated via orthology, IEA based on SMC5 (Hsa)

Further genes annotated to more specific terms (5):
Cep57 Bub1b Cenatac Mad1l1 Trip13
